Organism: Rattus norvegicus
Source: Rat Genome Database disease ontology annotations
Evidence codes: ISO sequence orthology; ISS sequence or structural similarity

Genes annotated directly (11):
- Cdkn1c (cyclin-dependent kinase inhibitor 1C): ISO from OMIM; ISO from ClinVar PMID:10323243; ISO from ClinVar PMID:10424811; 2 more
- Dnmt1 (DNA methyltransferase 1): ISO from ClinVar PMID:25741868
- H19 (H19 imprinted maternally expressed transcript): ISO from OMIM
- Igf2 (insulin-like growth factor 2): ISO from CTD PMID:8252039
- Igf2r (insulin-like growth factor 2 receptor): ISO from ClinVar PMID:25741868
- Kcnq1 (potassium voltage-gated channel subfamily Q member 1): ISO from CTD; ISO from ClinVar PMID:10024302; ISO from ClinVar PMID:10704188
- Krtap5-1 (keratin associated protein 5-1): ISO from ClinVar PMID:21910219
- Lmntd2 (lamin tail domain containing 2): ISO from ClinVar PMID:21910219
- Nsd1 (nuclear receptor binding SET domain protein 1): ISO from ClinVar PMID:12464997
- Sptbn1 (spectrin, beta, non-erythrocytic 1): ISS from MouseDO
- Tmem80 (transmembrane protein 80): ISO from ClinVar PMID:21910219

Disease: Beckwith-Wiedemann syndrome
A syndrome characterized by overgrowth (macrosomia), an increased risk of childhood cancer and congenital malformations.
Identifier: DOID:5572
Synonyms: AUTOSOMAL DOMINANT KCNQ1-RELATED DISEASE; BWS; EMG Syndrome; EMG Syndromes; Exomphalos-Macroglossia-Gigantism Syndrome; KCNQ1-RELATED CONDITION
Parent terms: is a chromosomal disease; is a syndrome; is a Multiple Abnormalities
